Gene list: alpp
Species: Homo sapiens
Database: Harmonizome dataset GeneRIF Biological Term Annotations
Description: alkaline phosphatase, placental. The protein encoded by this gene is an alkaline phosphatase, a metalloenzyme that catalyzes the hydrolysis of phosphoric acid monoesters. It belongs to a multigene family composed of four alkaline phosphatase isoenzymes. The enzyme functions as a homodimer and has a catalytic site containing one magnesium and two zinc ions, which are required for its enzymatic function. The protein is primarily expressed in placental and endometrial tissue; however, strong ectopic expression has been detected in ovarian adenocarcinoma, serous cystadenocarcinoma, and other ovarian cancer cells. [provided by RefSeq, Jan 2015] (NCBI Entrez Gene Database, 250)
Set type: biological term
Association: gene-biological term associations from literature-supported statements describing functions of genes
Measurement: association by literature curation

Genes (2):
- ALPP (alkaline phosphatase, placental)
- RRBP1 (ribosome binding protein 1)
